Phenotype: bile duct hyperplasia
Species: Mus musculus
Database: Mouse Genome Informatics, Mammalian Phenotype annotations of single-gene genotypes
Description: increase in the number of normal cells in normal arrangement in the bile ducts, typically resulting in increased size
Identifier: MP:0004839
Synonyms: hyperplastic bile ducts
Parent terms: is a abnormal bile duct morphology

Genes whose perturbation gives this phenotype (7):
- B9d1 (B9 protein domain 1): B9d1<tm1a(EUCOMM)Wtsi>/B9d1<tm1a(EUCOMM)Wtsi> PMID:21763481
- Tnip1 (TNFAIP3 interacting protein 1): Tnip1<tm1.1Pcoh>/Tnip1<tm1.1Pcoh> PMID:21606507
- Pkhd1 (polycystic kidney and hepatic disease 1): Pkhd1<tm1.1Ggg>/Pkhd1<tm1.1Ggg> PMID:17575307
- Bicc1 (BicC family RNA binding protein 1): Bicc1<jcpk-bpk>/Bicc1<jcpk-bpk> PMID:8476712
- Chd2 (chromodomain helicase DNA binding protein 2): Chd2<Gt(RRBO46)Byg>/Chd2<+> PMID:16810678
- Sav1 (salvador family WW domain containing 1): Sav1<tm1.1Gpp>/Sav1<+> PMID:26980762
- Map3k14 (mitogen-activated protein kinase kinase kinase 14): Map3k14<aly>/Map3k14<aly> PMID:9620319
